ZBTB41 (zinc finger and BTB domain containing 41)
Homo sapiens, ChEA3 tissue library, fibroblast

Content: genes co-expressed with the factor in samples of this tissue

Co-expressed genes (300):
TRIP11, IBTK, ARRDC3, C6orf62, AP3B1, PPP1R12A, MOB1A, MORC3, RBMS3, EEA1, RP11-611O2.3, SPTY2D1, CSNK1A1, TBL1XR1, FNIP1, RP11-597K23.1, CNEP1R1, DST, RPL31P7, CARNMT1, IFIT5, UFL1, LIPA, DOCK5, CYP2B7P,
RP5-961K14.2, PMCHL2, RNF207, AC125634.1, PHACTR2, RP11-414C16.1, TMEM263, ZFAND1, TOR1AIP2, ANKRD28, TWSG1, ATL3, SAR1A, USP34, BICC1, CHD9, DPYSL2, DNAJC3, CAPZA1, EEF1A1P25, CDKL3, LRRC37A7P, LIN7C, PAFAH1B2, AEBP2,
MED23, PGCKA1, UBE4A, ELL2, PCDHGA8, PPIP5K2, APIP, RP11-288E14.2, SFTPB, MARCKS, UGCG, RP11-1264N5.1, NBN, PSG10P, SEC31A, RAB33B, MITD1, CELA2A, STYX, SUPT20H, CREBRF, SNTB2, PSME2P2, NBPF2P, TSPYL1,
RP11-73B8.1, USP32P2, AXL, SEC22B, KIF19, RAP2B, WDR48, RP11-244E17.1, COPB1, MIOX, BTBD7, NHLRC3, FABP5P2, PTPN7, TMEM33, GAPDHP24, PRR19, ZFX, BNIP3L, NBEAL1, MAP3K2, ASH1L, SLC35G2, SLC38A2, PPP1CB,
RAB21, CD44, CREB1, EDEM3, ARID5B, SRGAP2C, THRAP3, VEPH1, FAM114A1, TMF1, SLC14A2, SETX, TOB1, RAD51L3-RFFL, MKRN3, ITCH, FCHO2, KPNA4, RP11-822E23.4, NIPAL2, PXK, RP11-134E15.2, ATRX, PDGFC, MIER1,
CHRM5, ARF6, SPDYE2B, FMO5, SMIM14, CUL5, RP11-546B8.1, TRBV8-2, RP11-448G4.2, CRYBB2, RP11-713C19.2, CACYBPP2, LINC00680, CRLF3, PDZD8, TAPBP, TASL, AKAP9, FGFR1OP2, OPN1SW, ANXA2P1, TRIM59, ERBIN, LRTM1, EIF2S3,
RP11-85G20.2, PTEN, CACUL1, ACOX1, RP11-484L7.2, DDAH1, WASHC4, NUDT19, GABRG3, SLC66A1LP, RP11-641C17.1, ENAH, RP11-515E23.1, CABP5, CDC42BPA, FBXO43, ANXA1, STXBP5, LILRA6, ZBTB38, SRSF6, UBE2V1P9, SERBP1P5, BCO2, ZFP90,
SLC16A7, ERO1A, SNX24, CCDC83, RP11-283C24.2, NBPF9, NBPF19, SH2D1A, SLFN5, AC067945.3, TASOR, TRPS1, ZNF451, SEPTIN7, RICTOR, CLOCK, AGXT, RP11-460G11.2, STEAP2, LYRM1, CTD-2014N11.2, RPL36AP15, EDEM1, TLK1, SLC47A2,
ZCCHC7, ALG10B, RP11-234B24.6, MDM2, RP11-458F8.3, PDXDC2P, PPP6R3, PPP2R5C, TMCO2, SLC68A1, CLLU1, ECHDC3, TPRXL, DCUN1D1, RSPH10B2, MDS2, PGM3, RSPH10B, PIGK, ZDHHC8BP, SEPTIN10P1, AP002962.1, RP11-548K12.3, LSM12, PPIL4,
CAMK2D, RP11-492D6.3, RUNX1T1, YIPF5, DCUN1D4, AC144530.1, SHH, DDX3P1, RP11-113D6.10, NDUFA5P9, SLC39A11, MTR, C16orf82, PCDHB11, MIA-RAB4B, SMAD9, CFAP97D1, EXOG, HCFC2, ARHGAP12, RP11-378G13.2, DDX59, SAMD8, POLI, CD96,
GGT6, MARCHF3, ZNF345, HTR3B, ACAP2, CNN2P4, RWDD2B, RNF170, RP11-33B1.1, TDRD3, PRELID3B, GTF2A1L, SYCE1, LGALS14, RP1-179N16.3, RP1L1, SNX29, AP000769.1, CTTN, ARHGAP15, DNAJC25-GNG10, LARP4B, ARIH2OS, ABCA5, ZMYM6,
CABP4, SLC22A11, CFAP221, TMEM105, SAXO5, PRDM16, SLC39A9, PINLYP, SUCLA2P1, ANKRD50, CFL2, EEF1A1P36, RPS16P9, PAPOLG, PIP4K2A, GDI2, RPL36AP39, TBC1D32, CDV3, CHP1, RPL17P43, RP11-665C16.1, GLRXP3, RP11-545E8.1, PHC3
